Transcription factor: CXXC4 (CXXC finger protein 4)
Species: Homo sapiens
Database: DoRothEA, low-confidence levels D and E
Confidence scale: A (highest, curated) to E (lowest, predicted from motifs or co-expression)

Confidence D, positive mode of regulation (498):
PHF19, PPP3CA, TDRD3, CDK6, SRSF8, CENPT, ZBTB10, ARVCF, SHOX2, SPTBN1, ISG15, DST, PRICKLE1, ADAMTS1, SOS1, GPR146, FNBP1L, ZNF581, MCM9, PNRC1, UTRN, TENT5A, GTF2I, SYNCRIP, ABCB9,
CECR2, CTBP2, MEPCE, SKIDA1, PCDH7, SHISA3, RIMKLB, IRF2BP1, AC010980.2, LIN9, CHFR, RNF44, MICAL3, DNAAF3, MXI1, DLEU2, NRN1, PYM1, SZRD1, EGR2, BHLHE40, SMYD2, ZNF398, SEPTIN9, DIXDC1,
ARHGAP22, HSP90AB1, MACF1, LSR, JAK1, ELL2, TMCO1, MRPL11, CHST15, CHLSN, ST7, MIDN, PLAGL1, DNAJC6, RASGRP2, FBXO33, ABTB2, TXNL4A, JADE2, CDK13, WNT11, ELF2, PRMT1, CILP2, DNM1,
NPTX1, CNDP2, SOX6, SIX1, GDAP1, PPHLN1, RAD9A, HMG20B, CABIN1, NUMA1, C4orf36, GAD1, IGF2BP3, PDGFA, RNF145, ARHGEF6, FMR1, FOXP1, TLCD1, TUBA1C, FSTL3, ZNF503, RPL7, NKAIN1, UBC,
PIK3R1, ZNF213, SLC25A42, ABHD12, FYTTD1, IQCJ, SP3, HMGA2, HOXA3, ENO3, FOXC1, STMN1, GCHFR, MGAT1, WRAP53, CARS2, MBNL1, SAMD4A, DGKH, HOXB8, RSBN1L, MYCBP2, HOXA9, MAZ, GATAD2A,
ING1, RBMS3, EXTL3, FAM53C, MCM7, MAGI1, CDC14A, NRIP1, PRKG1, TGIF1, AP3D1, TNPO2, AC104534.3, LTBP3, RABEP2, ARRDC3, OSBPL1A, TSPAN4, YWHAZ, DAB2IP, RHOF, KCTD1, KDM2B, ERAP1, CNIH3,
UCHL5, BCL11A, HSPB1, RERE, SH2B1, PPFIA3, NIN, EMX1, SLC20A2, LINC01607, TSC22D3, RNU2-1, GAPDH, BCOR, TWIST1, ENTPD1, GRB2, FOXA1, ABCA7, PRDM8, VSIG10, TMBIM6, CCNT2, ITGB1, ING5,
FNDC3B, DOC2A, HIPK1, HSP90AA1, ZEB2, PRKAA1, USP39, TPBG, HIC1, HSD11B1L, PRTG, DDHD2, SPRY1, TBC1D4, LRRC14, AEBP2, PRKD3, EMX2, PCNA, ELAVL2, FAT1, TFAP4, RAI1, APLP2, SATB2,
CLTCL1, ABTB3, GAS1, EPOR, SLIT2, MTAP, ZFP30, LINC, KLHL23, FOXQ1, OBSL1, PRPF31, RPL10, TIAM1, CCDC142, RFX2, FAM217B, ATXN2, FKBP5, STK17A, NECTIN3, SIN3A, RABGEF1, EXTL2, PTP4A2,
FLT4, VGLL4, EVA1C, VIM, TMEM123, DHX30, STK26, ATL2, SERTAD2, PNRC2, CIRBP, CDC14B, SQSTM1, WT1, NR2F2, LHFPL2, UQCC5, HNRNPF, WDR74, ARRDC2, HP1BP3, DUSP7, CUL4A, RUSC1, ADRM1,
NFKBIZ, ZNF343, BAHCC1, SPHK1, GRK6, FIS1, HIPK3, MPP2, EPC1, ZFAND5, KIFBP, PTK2, PHC2, SLC1A5, TIPARP, G3BP2, PLEKHO1, BMAL2, VEGFA, TOB2, RCC1, APTX, PTDSS2, ZMIZ1, BOLA1,
GADD45A, SESN1, PFKFB3, TMEM231, LZTS2, HOXB7, UBP1, TRIM2, NR4A2, SFMBT2, ANP32A, DNAJB1, PTMA, L3MBTL1, NR3C1, APP, WNK1, SAMD11, CCND3, KIAA1217, PCBP1, H3-3A, GSE1, SIX4, BCL2L11,
TASOR2, KPNB1, CSNK1E, RAB3IP, ARHGEF3, PUS1, LDHA, TYMS, FAM117A, CKB, CDKN2A, IRF2BP2, USP22, L3MBTL3, KLHL21, PACSIN3, BMI1, TRMT9B, EGLN3, MFAP3L, APBB2, ZXDC, GRAMD1B, DIDO1, ACLY,
ISYNA1, ALKBH7, APLP1, ERCC1, HSDL2-AS1, NEURL1, CNOT6L, PAK1, FSCN1, IQSEC1, TSPAN9, RUNX1, RCN1, MAML3, ZNF569, CALM1, KLF7, HGSNAT, DNAJB6, DSE, CTDSP2, ATP1B3, PRKAG2, PKIB, PCSK6,
JADE1, RELL2, HMGN2, U2AF2, STC2, PPP4R2, PFN2, UBTF, CREBZF, MLLT10, SESN3, HMGB1, NHSL3, NHSL1, HIVEP1, BCL2L13, PURA, KCTD15, TSEN54, PJA2, TFAP2A, PKMYT1, CFLAR, ISG20L2, SMARCA2,
GARNL3, CIC, COMTD1, PTPRG, ARHGDIA, MAP1LC3B, GAS5, HNRNPL, ROR2, GATA2, AOPEP, MORF4L1, NRG2, BICRAL, PSD, TXNDC5, CREB5, SEMA6A, ANTXR2, CUX1, VDAC2, CCNG2, GTPBP3, RGMB, ACTB,
ID2, TRIM36, ACTN2, CHD7, PRDM2, RREB1, WDR82, ADAR, CDNF, TRIOBP, STAP2, GPR137, ADAMTSL4, SEPTIN2, HMGN1, NPAS1, FGF9, THUMPD3, MEIS2, CATSPERG, USP43, PDIK1L, AC074212.6, PPP2R1A, PTPRU,
SOD2, TSC22D1, CUL1, ATN1, HOOK2, TRIB2, FNDC3A, KLC2, JMJD1C, HYMAI, CELF1, SPECC1, SET, NFE2L2, SCN4B, NR3C2, SMAD6, CDKN1B, SUSD5, METRN, MIB1, ANP32B, LINC00963, RARA, PTCH1,
ZNF839, MYCL, SPRY2, PER1, ZIC2, DDHD1, BRF1, ABCC4, AMD1, PLEC, DUSP6, ST3GAL6, MCMBP, NANOS1, CHD9, HLCS, OSBP2, RUBCN, JUND, PRDM15, DTD1, NRCAM, SPAG1, HDLBP, MNT,
ZFP64, STK32C, MCRIP2, LOX, ACHE, LTBP4, KDM3A, TBL1X, HEBP2, PSMG2, HTR7P1, NEDD4L, HEY2, HNRNPUL1, AXIN2, CAST, KIF26B, SUN2, RND3, COPS5, ZFP36L1, PAX6, NFIA
